CARD domain
Homo sapiens, Harmonizome dataset InterPro Predicted Protein Domain Annotations

Link: https://www.ebi.ac.uk/interpro/entry/IPR001315
Set type: protein domain
Association: protein-protein domain associations by sequence similarity to domain signatures
Measurement: association by computational motif search

Genes (29):
- APAF1 (apoptotic peptidase activating factor 1)
- CARD14 (caspase recruitment domain family member 14)
- CRADD (CARD and death domain containing adaptor protein)
- BIRC2 (baculoviral IAP repeat containing 2)
- CARD8 (caspase recruitment domain family member 8)
- CASP2 (caspase 2)
- NOL3 (nucleolar protein 3)
- CARD16 (caspase recruitment domain family member 16)
- CARD18 (caspase recruitment domain family member 18)
- CARD6 (caspase recruitment domain family member 6)
- CASP9 (caspase 9)
- DLG5 (discs large MAGUK scaffold protein 5)
- CASP1 (caspase 1)
- NLRC4 (NLR family CARD domain containing 4)
- CARD10 (caspase recruitment domain family member 10)
- CARD11 (caspase recruitment domain family member 11)
- BCL10 (BCL10 immune signaling adaptor)
- PYCARD (PYD and CARD domain containing)
- IFIH1 (interferon induced with helicase C domain 1)
- NOD1 (nucleotide binding oligomerization domain containing 1)
- CARD9 (caspase recruitment domain family member 9)
- CASP5 (caspase 5)
- CASP12 (caspase 12 (gene/pseudogene))
- NOD2 (nucleotide binding oligomerization domain containing 2)
- RIPK2 (receptor interacting serine/threonine kinase 2)
- BIRC3 (baculoviral IAP repeat containing 3)
- CASP4 (caspase 4)
- NLRP1 (NLR family pyrin domain containing 1)
- CARD17P (caspase recruitment domain family member 17, pseudogene)
